Organism: Homo sapiens
Source: miEAA, NPInter mature

microRNAs (1):
hsa-miR-197-3p

microRNA set: circ 0029426
